ENOXIMONE
Homo sapiens, DSigDB

Evidence: PubChem bioassay activity

Targets (6):
- ATAD5 (ATPase family AAA domain containing 5): Potency 31.5287 uM
- CYP1A2 (cytochrome P450 family 1 subfamily A member 2)
- DRD1 (dopamine receptor D1): Potency 2.3108 uM
- EHMT2 (euchromatic histone lysine methyltransferase 2): Potency 10.6213 uM
- ITGA4 (integrin subunit alpha 4)
- NR3C1 (nuclear receptor subfamily 3 group C member 1)
